Synovitis
Homo sapiens, Harmonizome dataset CTD Gene-Disease Associations

A connective tissue disease that results_in inflammation located_in synovial membrane that lines a synovial joint which causes pain and swelling. (Human Disease Ontology, DOID_2703)

Link: http://ctdbase.org/detail.go?type=disease&acc=MESH:D013585
Set type: disease
Association: gene-disease associations by manual literature curation
Measurement: association by literature curation

Genes (17):
- HLA-B (major histocompatibility complex, class I, B)
- COL2A1 (collagen type II alpha 1 chain)
- POMC (proopiomelanocortin)
- IL1B (interleukin 1 beta)
- NOS2 (nitric oxide synthase 2)
- IL1A (interleukin 1 alpha)
- IL4 (interleukin 4)
- IL6 (interleukin 6)
- IL10 (interleukin 10)
- TGFB1 (transforming growth factor beta 1)
- VCAM1 (vascular cell adhesion molecule 1)
- FAS (Fas cell surface death receptor)
- TAFA5 (TAFA chemokine like family member 5)
- MPO (myeloperoxidase)
- SLIT1 (slit guidance ligand 1)
- TNF (tumor necrosis factor)
- CCL2 (C-C motif chemokine ligand 2)
